polymicrogyria
Xenopus tropicalis, Alliance of Genome Resources disease annotations

A brain disease that is characterized by malformation of the developing brain characterized by abnormal cortical lamination and an unusual folding pattern of the cerebral cortex such that all or part of the brain surface is taken up by an excessive number of small folds (gyri).

Identifier: DOID:0080918
Synonyms: Cerebral Micropolygyria; Cerebral Micropolygyrias; Cerebral Polymicrogyria; Cerebral Polymicrogyrias; Micropolygyria; Micropolygyrias
Parent terms: is a Malformations of Cortical Development, Group III
Child terms with annotated genes: complex cortical dysplasia with other brain malformations 14A (1); bilateral parasagittal parieto-occipital polymicrogyria (1); complex cortical dysplasia with other brain malformations 14B (1)
Evidence codes: IEA electronic annotation

Associated genes (12):
- dync2h1 (dynein, cytoplasmic 2, heavy chain 1): implicated via orthology, IEA based on DYN1 (Sce)
- LOC100497157 (tubulin alpha-1A chain): implicated via orthology, IEA based on TUB1 (Sce)
- tuba1al (tubulin alpha 1a like): implicated via orthology, IEA based on TUB1 (Sce)
- tuba1b (tubulin alpha 1b): implicated via orthology, IEA based on TUB1 (Sce)
- tuba1c (tubulin alpha 1c): implicated via orthology, IEA based on TUB1 (Sce)
- tuba1cl (tubulin alpha 1c like gene 1): implicated via orthology, IEA based on TUB1 (Sce)
- tuba1cl.3 (tubulin alpha 1c like, gene 3): implicated via orthology, IEA based on TUB1 (Sce)
- tuba1l (tubulin alpha 1 like): implicated via orthology, IEA based on TUB1 (Sce)
- tuba4a (tubulin alpha 4a): implicated via orthology, IEA based on TUB1 (Sce)
- tuba5 (tubulin alpha 5): implicated via orthology, IEA based on TUB1 (Sce)
- tuba8 (tubulin alpha 8): implicated via orthology, IEA based on TUB1 (Sce)
- wdr62 (WD repeat domain 62): implicated via orthology, IEA based on WDR62 (Hsa)

Further genes annotated to more specific terms (2):
- adgrg1 (adhesion G protein-coupled receptor G1)
- fig4 (FIG4 phosphoinositide 5-phosphatase)
